# cellular hyperosmotic response

Organism: Candidozyma auris
Source: Gene Ontology annotations
Aspect: biological process
Evidence codes: IEA electronic annotation

Any process that results in a change in state or activity of a cell (in terms of movement, secretion, enzyme production, gene expression, etc.) as a result of detection of, or exposure to, a hyperosmotic environment, i.e. an environment with a higher concentration of solutes than the organism or cell.

Genes annotated directly (1):
- B9J08_000473: acts upstream of or within, IEA

Identifier: GO:0071474
Synonyms: cellular HOG response; cellular hypertonic response; cellular response to hypertonicity
Parent terms: is a hyperosmotic response; is a cellular response to osmotic stress
